# ZNF727 (zinc finger protein 727)

Organism: Homo sapiens
Source: ChEA3 tissue library, liver
Content: genes co-expressed with the factor in samples of this tissue

Co-expressed genes (300):
RP11-708J19.3, FDPSP3, MGAT2, OR6M2P, CTB-20D2.1, OR2A42, GUSBP8, AC097523.3, AP005242.1, ABCB1, AC092798.2, RP11-834C11.7, ULK4P1, CLEC20A, LRTM3, AC023908.1, RP11-1036E20.7, RP11-464D20.2, DPPA2P3, RP11-815J4.6, DEFB109A, RP11-74M13.5, ANTXRLP1, HMGN2P20, NKAPP1,
RPS21P4, EEF1DP2, TSSK2, OR5AK2, OFD1P6Y, SPATA20P1, KRT78, RP1-131F15.2, RP11-212P7.1, FAM90A26, PPP1R2B, TRAJ54, ERICH2, CEP164P1, BMS1P7, TRGV2, PIK3R6, RP11-204M4.2, RP11-77K12.5, OR2C3, YTHDF3, KIAA0040, RP11-143H17.1, OR6C68, PSPC1P1,
RP11-274B21.13, RP11-848P1.9, GET1P1, AC130709.1, ERICH6, API5P2, SAA2-SAA4, RP11-382B18.5, SPTLC1P1, RP11-779O18.2, RIOX1, FXYD6-FXYD2, RP13-210D15.4, RP11-73B2.6, RP11-478C6.2, MYH2, TRBV11-1, LRRC63, IMPA1P1, OR10J5, FDPSP7, RP11-98L12.2, PARGP1, CRNN, TEX12,
AC005779.2, SPAAR, AC213203.1, TPTE2P5, PPP1R2, GOLGA8M, FADS2B, RP5-937E21.8, RP11-128B16.5, HNRNPCP2, RP11-206L10.8, AC010091.1, RP5-1065J22.4, YWHAEP7, AC243587.1, HMGN2P5, RPL7P32, LINC00674, CTD-2313N18.7, AP002884.2, CA5B, ULK4P2, NBPF1, TRIM26BP, RP11-508N22.9,
OR56B4, RP11-262H14.11, RP11-645C24.4, RP11-702H23.2, ZP3RP, RP11-84A14.6, AC007389.1, RPL23AP57, SCGB1A1, SCAMP1, RP11-353N4.5, RP11-741G21.1, CCDC179, XX-CR54.1, BMS1P22, LMOD2, H3P4, RP11-574E24.3, LRRC77P, ADAD2, CTC-490E21.12, RP11-727A23.8, HMGN2P28, RP11-1221G12.2, FAM91A1,
HMGN2P47, PCBP2P1, SUGT1P2, ZC3H10, RP11-100G15.12, RP11-343C2.7, CCPG1, SPINK7, DFFBP1, TIRAP, PPP1R2P2, PRIM2, ZNF101P2, RP11-407P15.1, ASB15, CTD-2666L21.1, PTP4A1P6, PGA5, RP11-572F4.1, SMURF2P1, CTC-308K20.4, AC004840.8, CCDC196, THUMPD3, WASHC2EP,
CASP8AP2, ADAM20P1, HNRNPA1P7, HNRNPA1P62, RP11-236F9.2, PPP1R2P4, BP-2171C21.2, LINC01347, RP4-665N4.4, NFATC3, CLCA4, RP11-403I13.4, ADIPOQ, GLUD1P3, DCP1A, PHB1P12, BMS1P2, SUGT1P1, CH17-478G19.2, INSL6, MRPL35P3, RP11-576N17.3, RP11-104G3.2, CC2D2B, KIF27,
XX-FW81066F1.2, VPS11, FAM91A3P, AC007228.8, OR1H1P, AC018735.1, NT5C1B, RP11-505K9.4, CTD-2547E10.6, GLUD1P6, ST13P5, RP11-553K23.2, RP11-381O7.3, RP3-465N24.5, CLCP1, RP11-64D22.5, RP11-43F13.1, RNF2P1, FAM25A, AL365273.1, IDI2, UHRF2P1, WDR89, HCG22, CYP4A26P,
PFN1P3, MUC22, BMS1P21, OR4D10, RP11-495P10.10, IGKJ2, RP11-903H12.5, TRGV3, REG3G, RP11-369J21.13, RP11-157L3.6, RPL23AP51, RP11-23J9.7, ZNF705EP, RP11-346J10.2, PFN1P4, LRRC74BNL, BMS1P4, FBP2, RP11-343C2.9, NUS1P2, RP11-588H23.5, CLDN34, SEPTIN7P6, PFN1P6,
MIPEPP3, RPL23AP87, SLC25A52, CALML3, SRP54-AS1, GNRHR, RP11-360D2.1, RP4-777O23.3, SIGLEC22P, FRG2KP, RP11-1277A3.2, RP11-303G3.6, RP11-955H22.2, R3HDM2, GPR79P, GLUD1P2, OAZ3, SLC6A21P, AC093642.5, ANKRD7, RP4-614O4.11, ZFP92, AC000095.12, ZNRF2P2, GS1-114I9.3,
DEFB109D, EAF1, ANKRD20A17P, PTCHD3P1, LA16C-306E5.2, FAM238A, LMAN1L, TMEM260, HSFY2, RP11-475I24.9, RP11-25H11.1, RP11-697N18.3, RP11-69H7.2, PSMB3P2, TEX21P, RP11-467J12.4, MED28P7, RP11-364B6.2, SUGT1P3, RPS10P16, TUBAP4, AC092835.2, IQSEC3, DUXAP8, AC010731.4,
HMGN2P35, OR5AK1P, ZNF518A, SLC30A5, NUP210P3, SPDYE18, PRSS51, CFAP99, RP11-23J9.6, AC004381.8, RP11-58C22.1, SVIL2P, SYNJ2BP-COX16, ST3GAL1P1, VN1R34P, ENPP7P4, WASHC2FP, RP11-231C14.6, PGBD4P3, RP11-795F19.5, RP11-6B6.3, RP11-214K3.25, OR6E1P, RP11-330M2.4, AC010547.9
